# thoracic disease

Organism: Rattus norvegicus
Source: Rat Genome Database disease ontology annotations
Further genes annotated only to more specific terms: 9977
Evidence codes: ISO sequence orthology

A disease of anatomical entity that is located in the thoracic cavity.

Genes annotated directly (3):
- Ilk (integrin-linked kinase): ISO from CTD PMID:23045294
- Atrx (ATRX, chromatin remodeler): ISO from CTD PMID:19291773
- Ift80 (intraflagellar transport 80): ISO from CTD PMID:17468754

Identifier: DOID:0060118
Synonyms: thoracic diseases
Parent terms: is a disease of anatomical entity
Child terms with annotated genes: pericardium disease (11); heart disease (2746); respiratory system disease (7787); Mediastinal Diseases (2); Thoracic Neoplasms (8493)
